microRNA set: NONHSAG039475
Species: Homo sapiens
Database: miEAA, NPInter mature

microRNAs (26):
hsa-miR-454-3p hsa-miR-410-3p hsa-miR-381-3p hsa-miR-374a-3p hsa-miR-19b-1-5p hsa-miR-106a-3p hsa-miR-374b-3p hsa-miR-300 hsa-miR-212-5p hsa-miR-301b-3p hsa-miR-431-5p hsa-miR-3666 hsa-miR-4319 hsa-miR-301a-3p hsa-miR-27b-3p hsa-miR-152-3p hsa-miR-34a-3p hsa-miR-4295 hsa-miR-130b-3p hsa-miR-449a hsa-miR-449b-3p hsa-miR-125b-5p hsa-miR-106b-3p hsa-miR-125a-3p hsa-miR-130a-3p
hsa-miR-34c-5p
